Factor: ESR1 (estrogen receptor 1) (part 1 of 19)
Species: Homo sapiens
Database: GTRD 20.06
Method: at least one ChIP-seq meta-cluster of the factor in the promoter, -1000 to +100 bp from the transcription start site

Bound genes (49232):
ENSG00000271013 ENSG00000230813 RNU6-964P CCDC169 FLJ33534 CAMK1D SIGMAR1 RN7SL478P ISCA2 DUTP3 PDLIM2 ENSG00000273137 OR2F1 ENSG00000246575 ENSG00000280117 PCDHA10 LNCHR1 ENSG00000249577 ENSG00000222024 AL139327.2 ENSG00000234724 AC093248.1 ENSG00000278708 LOC124900269 RECK
MIR6829 ENSG00000227682 AL021707.6 UBE2V1P10 STAB1 ATP5MFP1 SLC26A1 MT-TN JPH4 LINC01541 ENSG00000225008 AC078880.1 IL10RB ENSG00000227436 ENSG00000216938 ENSG00000276057 RNU6-1292P LINC01992 GTPBP1 TNNI3 ENSG00000234193 ENSG00000255441 C1orf167 LOC100419806 LOC124904115
OR8A2P RN7SL653P ENSG00000233683 RBPMS2 VXN KRTAP22-1 ZMYND12 ENSG00000270317 AL606468.1 AC008992.1 MEX3A ENSG00000234811 TMEM209 IGFBP3 DUXAP1 ENSG00000213153 ENSG00000251571 SYNGR4 RPL23AP11 EIF2AP2 ENSG00000228358 ENSG00000255057 AC126763.1 ENSG00000242140 DOCK8-AS1
MMRN2 KLHDC8B ENSG00000201010 RNA5SP53 MIR1283-2 LOC124902101 LOC124900502 ANK1 RNU6-679P AC092979.1 ZNHIT3 ENSG00000242163 NPIPB8 TEX10 PPP1R3B-AS1 ENSG00000250403 LINC02330 COA4 MIR3148 ENSG00000280180 RASA4 SURF4 ENSG00000254244 ENSG00000227765 CNTN2
AP003171.1 AL355490.2 ANGPTL6 AL390774.2 CAPZB HMGN1P8 MYCBP KRTAP12-3 NSMCE1-DT SFPQ ZNF891 CCNP RN7SL387P AC121154.1 AC008735.4 LOC124900396 CTSA LINC02617 UGT2B4 LOC105378305 CRHR2 TRGV5 ENSG00000253633 ATXN7 MIR518A2
AC103794.1 AC131274.1 PSG6 RPL36AP20 WDR5B-DT TRDV3 AC093520.1 IVNS1ABP AL590133.1 ENSG00000239510 FABP12P1 ODF2 ENSG00000235020 AL513314.2 ENSG00000262566 ENSG00000279822 OR6D1P LOC100421611 RNU6-911P AL031593.1 MIR4527 ENSG00000280968 MTCO2P21 ECI2 LOC124900922
RPS2P3 ENSG00000276805 ENSG00000278045 SOX12 AC024267.3 MIR4308 SHOC2 KRTAP19-9P ENSG00000219930 LOC105373757 RPL3P11 RPS2P47 MRC2 AL356961.1 PNRC1 ENSG00000250030 RNU1-70P SLMAP MIR200B AC005537.1 RN7SL683P TTR UNC45A SP140 RPS6P24
ENSG00000227198 CRYBB3 ENSG00000256196 C1QTNF4 ENSG00000254332 LINC02039 ARL2BPP10 TRAJ50 ATP5PDP3 SYDE2 CEP295NL RETN LOC124900228 TMPRSS3 H2BC15 ZNF148 ENSG00000254799 ENSG00000217686 RN7SL581P OR13C7 ENSG00000236519 MIR5192 AC010223.1 ENSG00000236307 SGTA
AC015917.2 ALX4 ENSG00000225240 SMDT1 FAM161A ENSG00000271652 LOC124900552 TMEM44 AC020743.1 SLC25A27 MYCBP2 SIVA1 UBA52P9 MIR6766 CPEB2 ENSG00000215486 MTND6P17 AC040914.1 CCDC25 ENSG00000281079 RN7SL521P HMGB1P23 NNMT TRAPPC11 ENSG00000269622
LMTK2 ENSG00000274051 MIR6818 SLC25A40 NIFKP3 MIR4662B ENSG00000254887 AC020909.3 GORASP2 H2AC16 ENSG00000240291 RPL21P90 POLR2J2-UPK3BL1 AHCY LOC100420765 COG3 PNPLA7 LINC00563 SACK1H ZNF775-AS1 ENSG00000231906 RNU6-197P AC114730.1 KBTBD11 RPS10P22
ENSG00000236277 P2RY6 NCALD AC103739.1 H2BC7 ENSG00000218976 SLC36A2 LINC02465 ENSG00000217120 ENSG00000239719 ABCA3 THRAP3 ENSG00000279433 MIR4774 RPS26P48 ENSG00000236658 MIR657 MUC5AC ENSG00000203498 CCDC137P1 LOC124900193 KIAA1671 LINC01732 ENSG00000228143 ENSG00000254105
CCDC106 AC104623.1 ENSG00000248854 CXorf58 ZNF19 LOC105374971 UBTFL7 ENSG00000225125 RPL23AP65 ENSG00000257956 OPN5 RNU4-62P ENSG00000279164 LOC124900362 RNU6-686P LCNL1 LINC01782 RNU1-1 MED15P3 OR13D3P LOC100129844 CREG2 ENSG00000277527 ENSG00000262094 RN7SKP60
ZNF705A ENSG00000261410 ENSG00000218125 RMRPP5 ENSG00000227073 AC009118.1 ENSG00000233524 PRR22 MIR33A SLC71A1 JPX THRAP3P1 ENSG00000225302 KIAA0513 EHBP1 BRCC3P1 RN7SKP293 ENSG00000239524 LOC124900890 ENSG00000232496 ENSG00000242953 ENSG00000279963 PHKG2 TLK2P1 KRT18P44
MT-TG ENSG00000235238 RPL34P17 LINC02737 YWHAH-AS1 MINDY4B ZBTB14 FER1L6 FHDC1 ENSG00000273933 RPL34P4 LOC100420531 LOC105376805 PCDH15 RNA5SP111 ENSG00000238188 ENSG00000232273 LRG1 SNORD115-11 ZNF830 ENSG00000235785 LOC124900186 SERPINB6 IL16 IFNL4
ZDHHC23 ENSG00000269148 ENSG00000265453 NPAS1 MAPKAPK5-AS1 ENSG00000214035 TRCG1P AL731684.1 ENSG00000139656 AC006449.2 GABRR2 AP003121.1 ENSG00000231240 AL589765.4 ENSG00000259675 FCF1P3 PCMT1 LOC101928881 MIR3130-1 LINC00415 EEF1A1P23 ENSG00000273007 TTPAL ZPBP2 ENSG00000269921
ENSG00000226641 MTND2P9 ENSG00000248761 AC023034.2 LOC101928952 AL512662.1 ENSG00000260101 ENSG00000234267 PRSS59P ENSG00000238324 RN7SL558P AC067852.3 HSPA4 GLRX3 TNFRSF1A ENSG00000253683 RNU4-37P CEACAM16 AQP5 AC010181.2 CBX3 AL008626.1 AC024579.1 GRHL1 RIPPLY2
CRLF3 ENSG00000137843 LOC107985645 PXDN TFE3 RN7SL496P LOC101929566 LOC105369306 ENSG00000259923 MGARP ADAM20P1 RNU6-704P A1CF RNU1-57P TTBK1 AC091053.2 RHBDD2 AC008731.1 ENSG00000236533 DPH3P2 TBC1D22A-AS1 ABCG1 UBE2Q2P9 UQCRH RNY1P14
RPL21P87 ABCF2P1 LOC107986749 RORA CYP4F3 AL133387.1 SNORD116-12 LOC100420057 GPN2 ENSG00000243930 ENSG00000182230 RPL21P97 DNM1P49 ENSG00000186301 GPX8 RIMBP2 FCGR3B GPAT4 OR10AF1P CPN2 RNY3P15 ENSG00000279689 MIR1228 U2SURP-AS1 LOC100420424
CENPO ENSG00000269954 SOX17 VCX3A NDST4 MTCO2P27 OR7E91P FXYD4 CIMIP4 ENSG00000261761 LOC100419515 AC130404.1 MIR5692A1 ENSG00000230155 ARPC3 NAB1P1 C17orf67 ENSG00000271336 RPL23AP7 ENSG00000249601 ENSG00000260318 AL158834.2 MAFTRR ENSG00000279503 ENSG00000233792
MIR548D2 PIK3R6 CHCHD4 ENSG00000257157 ENSG00000279619 ENSG00000180071 NECTIN4 BOLA1 SMAD1-AS2 AC005695.2 RN7SL681P AC021242.3 ART1 NANP GRID1-AS1 ZNF799 MRPL40 AC096586.2 ENSG00000243584 MIR548AC MOSPD3 AC016405.2 KCTD7 ENSG00000268465 CCT6B
MIR25 AL512413.1 MIR4711 SNTB2 ETS2 PRKCZ WHR1 ENSG00000186466 OR1F2P AL117379.1 SEC61G-DT RNF148 GTF2I PCDHGA8 TBC1D5 ENSG00000235354 RPL7P56 AL022315.1 LINC00242 LOC105372321 AL135787.1 TBC1D2B AC092134.1 ENSG00000259440 CD99
RLF AC018809.2 LOC101928819 TMEM45A FAN1 SPATA16 COXFA4 NANOGNBP2 C1orf174 ENSG00000224807 ZCWPW1 LAMB2 CHCHD2P5 KCNA5 AP001033.2 ENSG00000218730 LYRM9 MIR548AZ MED24 SSU72-AS1 LOC110467523 OR5M9 ENSG00000226803 FARP1-AS1 MRGPRF-AS1
FBXL4 ENSG00000275395 MIR211 HOXA13 PPP2R2C KHDC4 ENSG00000238755 FANCA NAPRT ENSG00000279850 ZNF691 OR9H1 UBQLNL NDUFB4P12 AC008434.1 ENSG00000225328 AC111149.2 ZNF580 GINS3 RPL12P12 TPCN2 RPL7AP34 Z98752.4 PLXNA4 ENSG00000280168
ENSG00000231356 NOLC1 GOT2 SNORD16 TSPAN32 ENSG00000205105 AC073896.4 ENSG00000244065 CNPY4 MIR615 ZNF740 SUMO2 ENSG00000268723 AL451064.1 ENSG00000232202 RPS13P3 MCM3 PRKCD FAM114A1 ENSG00000223401 AC135050.6 ENSG00000266907 PGM5P2 RNU6-784P SENP3
ZNF285 ENSG00000279641 DUX4 MIR9-3HG OR52E5 MTCO2P20 AL499627.2 ENSG00000256028 RNA5SP275 RASGRF1-AS1 LOC124906379 ENSG00000227834 ENSG00000253401 RN7SKP134 OR9A4 PRSS21 RBM26 AC006027.1 MANBA GGT5 AL135908.1 GPRIN3 ACSM6 AC087501.3 FAM81A
LINC01435 LOC101927692 MLIP-IT1 OR8J3 AL138767.2 TIMP2 LINC02783 ENSG00000183663 CCDC3 EIF2B3 ORM1 HAUS6 ENSG00000215398 KDELR2 SOSTDC1 BLMH ITGA3 FAM168B LOC124902860 RN7SKP116 LGI2 THOC3 ENSG00000275944 ENSG00000240040 VAMP5
KRT25 IGHV6-1 MORN3 SYCP1 MIR8089 FXYD6-FXYD2 KTN1-AS1 RAB5C ENSG00000279044 SUPT16HP1 ENSG00000244712 PCOLCE-AS1 H3C12 AC123595.1 ENSG00000213386 AC020659.2 LINC02285 CEACAM1 TBXT RNU7-126P ENSG00000271397 MIR5092 SYTL5 RPL36P11 AL450426.1
MTCYBP9 AC074099.1 BOK RTL3 RN7SL165P GALNT17 ENSG00000281167 PIGM LOC100506444 ENSG00000249334 LINC01583 PRKCG OTUD7A AP002770.1 KRT8P9 MZF1 SPRING1 HBA2 LOC107984377 RPS12P20 CRYZL2P-SEC16B LOC105371580 MAGEA11 AC023983.1 RAPGEF4-AS1
ATP6V0CP3 NARS2-AS1 ENSG00000264943 TCHH ENSG00000205361 RNU6-970P AL031432.3 SCG2 PHLDA1-AS1 DGAT2L7P NARS1P2 ENSG00000280435 ENSG00000004866 ENSG00000254433 ENSG00000250715 ROBO2P1 SDHAF4 ENSG00000233170 TRBJ2-1 MIR5188 ACAP1 CNKSR1 ENSG00000214354 AC090572.3 ENSG00000259565
SNRPA WDR41 LINC02181 RN7SKP273 RNU7-123P CKS1B TUBG2 TMEM91 LGR6 MIR4324 BTF3P6 ENSG00000181511 MIR642B SNORD121B HPRT1P3 ENSG00000244649 RNU2-59P AP1G2 ENSG00000270614 RNU7-95P ENSG00000255965 RPL21P72 ENSG00000214533 TBC1D9 LOC100419045
ENSG00000215096 LINC00302 DEFB123 ENSG00000271129 IGHV1OR15-9 LINC01963 SKAP1 APAF1 ENSG00000248351 AC087885.1 RORC KIR2DL1 LINC02230 LRP2 HK2-DT TRPC6 ZNF735 ENSG00000214301 DACH1 AC093904.4 RNU2-47P ENSG00000249017 ENSG00000256035 LCLAT1 MIR6074
ENSG00000214992 PSTPIP1 ALDH8A1 DYRK3 ENSG00000176933 OR52E6 RHO AC091987.1 ENSG00000227261 ENSG00000231907 RNU1-109P PRKD1 RN7SL445P SIX6 ENSG00000254582 PIGL TCERG1 ENSG00000230823 TSSK4 AL359880.1 ENSG00000279045 ZNF782 AC084036.1 SCUBE1-AS2 NAB1
RAD54L2 RNU6-1263P ENSG00000274569 CMPK1 SLC6A1 LOC124900347 GH1 ENSG00000231668 ENSG00000257332 ERVW-1 RNU7-120P AL158196.1 MT-ND4 AC025171.4 MRPL10 ARHGAP9 NFATC2IP ENSG00000266736 HIST2H2AA4 MIR425 PORCN-DT PDE6A CPE RNU6-871P AC074135.2
ENSG00000228218 NOL9 KIAA0087 NEFM LOC105377253 FBXO48 LOC124900522 AP001469.1 AC016382.1 ENSG00000233383 ENSG00000234108 TTF2 LINC00877 ENSG00000235128 CHMP6 AC022098.4 SNORD115-41 KIRREL2 SLC10A1 PRRG1 RPL23AP71 AL583722.1 AL035420.3 LIPE MAP7
ADI1P3 AC022113.1 MIR877 CGRRF1 AL133467.4 PTDSS1 LINC01506 NBR2 SLC25A42 GABRR3 ENSG00000270552 ENSG00000224988 KRT18P36 RSPRY1 ENSG00000214890 BTNL2 ZNF41 ENSG00000235720 LOC100420839 ENSG00000196593 ENSG00000144158 ENSG00000214560 AC027290.1 RPL32P25 TRIP6
RNU6-293P ENSG00000251322 ENSG00000254283 LOC100420572 ASIC1 NISCH ENSG00000259723 ENSG00000270983 MTND2P21 LOC124900257 TMC3 ENSG00000237938 TAS2R19 IGLVV-66 NHERF4 TNIK CD99L2 SLC9A5 ENSG00000267773 RNU6-711P ENSG00000269998 ENSG00000267046 AC112484.1 ENSG00000259461 FIS1
SSX3 SPEG MIR623 AC011498.2 MIR3613 ENSG00000277511 LOC100288208 AC122134.1 MIR583 LINC02317 PTPRD-AS1 ENSG00000255370 RNU6-1249P ENSG00000254373 ARID1A KLF4 LOC105377198 NEDD1 ARHGAP4 RNU6-1283P SLC25A25 FAM219B JAK3 RNF168 ACO2P1
ENSG00000259051 ENSG00000267920 ENSG00000232546 EGF GAPDHP53 LOC124900259 ENSG00000242598 ENSG00000236686 PER2 AC073325.1 SLC7A11 TRMT9B BNIP3P30 RNU6-1107P ENSG00000278830 AC068724.1 LDB3 GJA9 ENSG00000280317 ZNF560 LOC100419928 AC011479.2 PELI1 POLI CYP2U1-AS1
ENSG00000269516 MSC-AS1 GFRA3 CLDN10 MIR4748 RPL32P6 RASD2 ENSG00000230710 ENSG00000225046 ENSG00000253047 RPS7P11 TMEM260 DDX10P1 COL9A3 LINC02516 SPOCK3 LINC01891 PPCS HYLS1 TAGLN TMEM100 SGSM2 RPL31P52 AC006299.1 RNU6-990P
ENSG00000250357 AC128709.3 AL158211.3 ENSG00000237042 FAAH ENSG00000251079 TRBJ2-2P ZHX1-C8orf76 ENSG00000268400 ENSG00000227096 ENSG00000234997 AC006449.1 ENSG00000218834 RIPOR3-AS1 ZNF208 ENSG00000270188 RN7SL39P USP2-AS1 RNA5SP47 AC104985.1 ENSG00000249072 C1orf115 ENSG00000260706 ENSG00000271113 CTCFL
MED17 ENSG00000254069 ENSG00000201912 MIR5690 ENSG00000198788 S100P AC137894.1 ENSG00000254333 GATC TIFAB KATNIP ENSG00000253380 KCNF1 RNA5SP319 AL122035.1 PPP1R14C GPR18 RUSC1-AS1 ARHGAP31-AS1 ENSG00000250933 AL589843.1 ENSG00000232015 SLC17A9 AC245052.7 CCDC200
GAL3ST2 NGB RNU6-602P AC139491.3 GS1-24F4.2 AF111169.2 ENSG00000214602 AFF2 ENSG00000233410 SMIM31 ZBTB20-AS4 AP000477.1 GPATCH4 L3HYPDH COL15A1 SLCO5A1-AS1 GRM7 RNU6-339P ELOVL7 AC069234.5 AC026347.1 ZNF354C PCDH8 RNU6-1119P AL135924.2
FOXRED1 ZNRF2 PRPS1L1 EIPR1 CLU P2RX5-TAX1BP3 RNU6-822P SRP68 AC002401.3 AL162391.1 NCBP2-AS1 RNU11-2P AC087518.1 SNAPIN AL109945.1 ENSG00000258694 ENSG00000236062 LINC02482 ENSG00000255780 TMEM116 ENSG00000278193 ENSG00000254562 ENSG00000279026 AC104036.1 ENSG00000257839
ENSG00000231702 AC010280.1 ENSG00000223880 RN7SL604P KIF20B RPL34P7 SSX9P ENSG00000258538 RNU6-136P ENSG00000273272 RTP3 SYNE3-AS1 ENSG00000235701 ZNF540 ENSG00000280083 RPGR SEH1L LOC107985876 AC092140.1 ENSG00000231711 ENSG00000213525 LINC01168 RNU6-550P APOBEC3D ELOBP2
NUTF2P5 LINC02470 MIR3141 ENSG00000271889 HSD3B2 ENSG00000226388 DSG1-AS1 CNPY3 ATP8B4 OSGEPL1 DCAF7 PIGUP1 DENND6B JAKMIP3 NEUROD2 MGAT3-AS1 IL27RA LOC124903422 ENSG00000255807 ENSG00000235808 AC125603.3 CHST13 ENSG00000228695 SLC25A4 HAUS5
RNA5SP360 RAB11AP2 TAS2R4 WNT3 MAFA-AS1 AC011257.1 PAPPA2 CTCF SYF2P1 WDR62 MIR606 ENSG00000255091 ENSG00000225928 TRAJ20 AC005776.2 TOX3 LACTB2 KCNA4 ENSG00000267165 STXBP5 ACKR3 MRPL20-AS1 XAF1 RPL37P5 MKRN4P
DCAF5 RBM12B-AS1 TBC1D3P1-DHX40P1 AC073389.1 AC109349.1 NXF5 CUBNP3 ENSG00000232887 AC139720.2 MIR1253 AL357500.1 MIR135A1 MIR1251 UAP1L1 C10orf90 HBA1 RTN2 KRT78 RBM34 ENSG00000257905 ENSG00000231032 ENSG00000262316 ENSG00000219784 ENSG00000277757 ENSG00000227227
SORBS1 ENSG00000227379 FAM209A FAM20B SCRIB ENSG00000259533 ENSG00000236583 ENSG00000280248 FANCI TOMM34 DDX41 ENSG00000255519 PPP3CB-AS1 IL2RB AP5S1 TSGA10 RPL35AP30 LOC124904048 ENSG00000230328 CCDC32 ENSG00000266984 PHTF1 RPS10-NUDT3 LEMD1-DT ENSG00000279480
AL162171.1 ENSG00000250190 ENSG00000235616 ENSG00000253195 IL2 KRT18P26 TAB3 MRPS21 RNU6-557P SPATA31H1 ENSG00000270577 ADAMTS2 TLR7 ENSG00000223928 ENSG00000258666 PLCB1-IT1 ENSG00000282980 DUSP16 NIF3L1 ENSG00000216676 UGT1A1 ENSG00000249774 ENSG00000226827 AC091180.3 ZNF839
RNA5SP266 ENSG00000248969 LINC00973 PET117 WT1-AS MIR30C1 RNU1-65P AC090772.2 STIM2-AS1 ENSG00000226261 ENO1-AS1 MIR548H4 GFRA1 MIR124-3 SMAD4 ENSG00000243831 DEFB132 CR936218.2 CEDORA AC092118.2 MRGPRG-AS1 MORF4L1 BCAN-AS2 AL133372.2 TRMT61A
CAPSL-DT AC126768.1 CBX3P10 CASC11 AP003170.4 SULF2 PTGR3 C17orf113 DES PIAS3 VASN RFC3 ENSG00000213645 LOC100130714 ENSG00000270957 BIRC5 RNA5SP429 GOT1 KCNK15 AC087354.1 HERC5 TXK HOXA9 ASTN1 GSAP
YBX1 RNU1-7P FUS RNA5SP478 NR1D2 ING2 ZNF527 RNA5SP177 H3-4 TIE1 ENSG00000276670 RPL3P13 ENSG00000282359 AL136304.1 TIMD4 ENSG00000271349 ENSG00000225350 ENSG00000260923 SNORA3C RAB1B AP006565.1 ANO4 TTLL3 ZBTB17 ATAD2
LNCPRESS1 EP300-AS1 UGT1A3 ENSG00000280239 ENSG00000280407 AL390066.1 HSD17B12 DUBR LYPD8 MELTF AP006333.1 RFTN2 AC007563.2 ATP1B3 SOCS5P2 RNU6-740P LOC124900197 AL023284.4 ENSG00000283176 NCBP3 ALS2CL AL591848.3 MRPL42P6 RNU6-499P APP
ZNF236 JRK ENSG00000213137 COPS5P2 AL356259.1 EEF1B2P8 ENSG00000237336 RNU6ATAC24P SETDB2 COX4I2 AC004832.5 OR2AT2P LINC01283 SNCAIP-AS3 LINC02702 TLL1 AC108156.1 ENSG00000243993 AC068397.1 TEX36 AC127521.1 LIN54 AL512380.2 ENSG00000227432 TFB2M
ZNF382 SPSB4 NCK1-DT RNU6-68P RSAD1 PTEN ENSG00000235382 ACOX1 ENSG00000267282 ACAD8 ENSG00000237679 MIR5692C2 ENSG00000268282 RNU1-67P COX18 AC020908.3 SCARNA5 WDR93 RNU7-165P ENSG00000267144 LOC105374989 ENSG00000230639 LINC01448 ENSG00000232947 FTHL18P
LRRC32-AS1 ENSG00000280048 LOC105371762 PLSCR3 RHBDL3 CIAO3 RNU6-1155P LINC02037 ENSG00000250522 RNU6-324P GRIN2A PTGES3L-AARSD1 ENSG00000230365 ENSG00000235174 SAAL1 ATP6V1B2 DPY19L3 AC117402.1 PRDM5 AL445647.1 RIPPLY1 LINC00871 GRTP1 RTBDN-AS1 LOC100420127
PLD1 ENSG00000238262 ENSG00000229106 WWC2 ENSG00000226041 ENSG00000219951 AC116021.1 RPSAP64 PSMA1 RNU6-1165P MIR4462 ENSG00000213985 TFDP3 ENSG00000259738 TP53INP2 HERC2P3 RCC2P8 ENSG00000279648 ENSG00000255515 U6 MIR3120 ENSG00000281282 RPS12P15 ENSG00000231188 RPL5P11
TMEM126B LINC01391 MTA3 RMDN1 MEOX2 AC233266.2 ENSG00000271056 ENSG00000260889 LOC100422334 EIF4E3 LEUTX RNU6-202P SLCO2A1 KRTAP5-6 CASP1 NWD2 ENSG00000237398 HELT LYSMD2 CD1E AC008443.4 ENSG00000278180 AC092832.2 DEAF1 MTND1P24
PLK4 TAOK3 SHH AC100797.1 ENSG00000238063 ENSG00000261178 ENSG00000272400 MTCO1P58 PSG2 LINC01446 AC040174.1 ENSG00000277124 SEC23IP AC025271.4 AC013472.2 ENSG00000249494 COPZ2 ENSG00000279109 YRDCP1 MTCO3P16 ENSG00000225585 NACC1 ENSG00000277288 MIR522 CFAP90
IL1RN ENSG00000279428 SLC9A7P1 LOC392180 ZFAND2B B4GALT6 RPL17P22 PPIF LINC01641 ARL14EP TCF21 ENSG00000225561 FOXL2NB ENSG00000236717 BMS1P1 TRAPPC5 KRTAP2-3 PGCKA1 SLC6A17 ENSG00000249282 TSEN2 HMGB1P46 ZFAND2A ENSG00000235609 MBD1
ENSG00000233934 AL136501.1 ENSG00000260762 RPS3AP26 RGS20 PNMA3 FBXO36 RPL26L1-AS1 ENSG00000224523 GMCL1P2 AC048382.1 ENSG00000270160 OR5AK4P MTCO1P55 LINC01940 AL110503.1 ENSG00000215117 CCL8 SNORA35 AMZ2P2 ENSG00000265356 CD34 ENSG00000282827 LOC124900300 ENSG00000250848
ENSG00000233996 RN7SKP42 WSPAR TMEM88 AC090358.1 AC243960.1 ENSG00000183022 HSD11B1 ENSG00000231878 RNU6ATAC17P GPR12 MPDU1 RNU6-183P SMARCAD1 EDDM13 LINC02476 FBXO5 ENSG00000223797 DHRS3 ENSG00000253111 RPL32P29 AL512306.3 RAB9A ENSG00000280675 ENSG00000226055
AL355073.1 ENSG00000254938 TTYH2 PLEKHF2 MTCO1P28 MIR4270 POM121C ENSG00000204253 MTND4LP23 AC032011.1 NPPA LOC105371430 RN7SL718P ENSG00000249332 ENSG00000279892 CASTOR2 POPDC2 TGM2 FAM151AP1 OMA1 ENSG00000271464 CLEC2L SPATA45 PHAX ENSG00000279789
ENSG00000248929 FLCN Z99289.2 NTRAS TUBAP4 SLC22A20P RN7SL615P TRAJ36 MEF2A PRDX3P3 AC008551.1 PKN2-AS1 NDUFA3P6 AC009133.2 AC018648.1 SLC10A6 TRAJ32 RPL17P47 AL021807.1 NCEH1 RPL26P26 AP001065.2 MYOC KLHL7 RNU6-24P
PEX5L-AS2 LINC02287 NOL10 FRG2KP C11orf96 ADAMTSL4-AS2 RN7SL140P PLGRKT LINC01957 LINC00939 AL139383.1 FBN1 LOC105373974 ARL3 ENSG00000251614 TLNRD1 FLJ40288 AC006146.1 AC120042.2 ENSG00000226059 AC008060.2 ENSG00000279023 AC245884.8 AC106745.1 RAMAC
N4BP3 RN7SKP26 RNU6-591P ENSG00000236710 ENSG00000213881 DCST1 AC010680.4 ENSG00000267519 ADAM8 RPL21P12 CCDC142 TOMM40L RPL37P12 RNU6-245P IGLV2-18 ENSG00000266995 ENSG00000281937 LOC388282 ACSS3 AC008750.4 AC011468.3 GRK5-AS1 PASK PAWR ENSG00000258894
SULT1A4 TRAPPC12 RPL17P45 ENSG00000253577 RCHY1 ENSG00000280443 PFN3 CAVIN4 NT5C3B CTSLP6 ENSG00000254829 GAS1 ENSG00000237154 LELP1 NPRL2 MIR4706 CAVIN3 ENSG00000225639 ENSG00000237704 MSANTD2 MTCO3P13 ZNF721 KDM4B LOC389199 ENSG00000214018
SRP9 CHAMP1 AC004943.3 JTBP1 AC005828.3 TLR10 SNORA21B ENSG00000230777 LOC100967223 AC113133.1 AP000936.1 KRTAP21-2 RPS2P14 INA MIR8058 AC110769.1 PNMA5 MIR302C ATP9B GTF2E1 RPL36AP54 KLHL6 LDLRAD4-AS3 ENSG00000231467 RN7SL302P
AC092364.1 NUDT22 AL356740.2 FOXD2 AC032019.1 ENSG00000196395 ENSG00000267507 EIF3D RNF130 NFIL3 AL358473.1 RNY1P10 AC000403.1 ENSG00000243705 TBC1D22B AC069257.1 ENSG00000228135 S100A12 ENSG00000199975 VGLL1 BARX1 FDXACB1 WFDC9 ENSG00000254779 ENSG00000283627
ENSG00000255641 ENSG00000259353 VPS18 ENSG00000270024 AL121759.2 CGB1 RNA5SP128 CDADC1 G6PD ENSG00000178596 ASXL1 ENSG00000271190 HES1 LOC100132172 AK7 ENSG00000185041 LLPH-DT RNU7-174P MICA-AS1 AC074183.1 ENSG00000172148 CRISP1 HECW1-IT1 MTND4LP14 SERPINB5
ENSG00000100101 RNU6-1281P PDCD6IPP1 ENSG00000279148 KCNK4 H2AZP5 ENSG00000243781 LINC01629 ENSG00000227195 MTND2P38 SLC2A8 ENSG00000254984 ENSG00000278918 NQO2 HMGB3P6 ZNF783 Vault LINC02898 RNU6-1157P TRAJ38 IL6R AC012317.1 ENSG00000279133 UBE2L3 MIR149
ENSG00000244153 ENSG00000255280 AL354813.1 RPL3P8 SHMT1 NFATC4 ENSG00000229947 AC010973.2 SHD MIR1255A OR10A3 IGLV1-36 ANKRD50 MTCO1P43 GRIN1 ENSG00000227135 NDUFB9P1 MIR513B HEXIM2-AS2 ENSG00000231808 LINC01470 TIMM10 ENSG00000223605 ADGRG4 MIR4480
AL162274.2 GJA8 IRX5 RPSAP60 ERVV-1 ENSG00000233108 RPL17P30 GHRL SNX13 ENSG00000220446 LOC124900295 KRTAP9-2 AURKA TCP11X3P SFT2D2 RPS3AP38 MIR548E ENSG00000270504 ZNF821 ARRDC5 ADH5 ANKK1 AC024560.3 ENSG00000240755 GK5
C4orf50 AC093484.2 PMCHL1 ENSG00000263627 MICU3 RABGAP1L-DT LY6G5C CCSER1 LOC100418885 ZNF207 SPATC1 DNMT3A AC008080.3 ENSG00000281332 B4GALT7 PIKFYVE PTRH1 MACROD1 NFS1 RNU6-92P PRSS53 FEM1C RN7SL169P AC131159.2 LINC01090
MIR223HG ENSG00000278419 ENSG00000259898 AC090510.3 AC008667.3 AC013652.2 AC122719.2 ENSG00000231395 RPS4XP2 WIPF1-AS1 ENSG00000235224 CPXCR1 ENSG00000251215 ENSG00000213467 LOC100421558 SNORD4A SVOP AC023825.2 PFKP-DT ENSG00000105889 ENSG00000244556 RNA5SP494 LSM14B AC011474.2 RCAN2
RPL5P8 ENSG00000266718 SNX19 ENSG00000276945 ENSG00000252787 RN7SKP181 ENSG00000232553 LOC651644 AL359711.2 ENSG00000270627 RNA5SP137 ENSG00000254308 AC099811.5 NUCB1-AS1 CLIP2 BUB1B IGLJCOR18 MIR548L PDE7B AC015712.4 RPS10P9 RN7SL326P AC130456.4 KAAG1 AC073957.1
AC008250.2 GNG11 AC100782.1 TCFL5 STAG3L5P AC026785.2 EDAR EEF1A1P40 ENSG00000275210 AC022893.3 ENSG00000279672 ENSG00000228827 SUB1 RNU6-897P KIAA1958 ENSG00000272170 GINM1 AC012588.1 RNU7-55P PREB RXRG AC018685.2 ENSG00000269565 ENSG00000248406 ENSG00000241641
FAM107B AC026726.1 RASGRP4 VN1R83P AL390718.1 RFX5 AC024267.5 SCGB2A2 CBLL1 THBD ENSG00000224856 RN7SL810P ENSG00000237268 INTS6 EPN2 AC007491.1 GPATCH2L PDYN AC090457.1 ENSG00000249112 MUSK LOC100506911 CAMK1G SUCLA2-AS1 AC104984.3
RNF133 AC015813.4 WDR54 ENSG00000259692 ENSG00000254388 AC010531.7 ENSG00000178130 AC068944.1 STK39 CDH4 LRRC10B IGHV3-64 ENSG00000200091 RN7SL716P ENSG00000233937 HSD17B13 CDCA4 MPIG6B RN7SL12P ENSG00000254500 ENSG00000219790 FLYWCH1 ENSG00000249689 LOC124901449 RNU6-1087P
AJ009632.1 SNORD9 RPL31P11 FKTN MIR5699 FNIP2 ENSG00000282682 ENSG00000244879 SPRY4 LOC124900224 AC108067.1 ENSG00000278446 LINC02841 IGHVII-78-1 ENSG00000231293 MYOZ2 HNRNPH1P2 RNU6-484P RN7SL83P TDH-AS1 FAM167A-AS1 RN7SKP295 AC109809.1 RNA5SP397 BLM
TMEM230 ENSG00000227589 AC024451.4 NEFMP1 CHRM3-AS1 AC036214.2 PTPRE RNU7-138P MAFF PREP LOC124902108 FGF10 MYL9 FAAH2 DNAJB7 TADA2A MIR5695 ZNF554 AC010729.2 PANK1 ENSG00000235594 AC092803.1 ENSG00000229498 DNAJC22 MIR4265
ENSG00000213264 TEX19 ENSG00000259763 SLC35A3 DDX60 RPL11P1 RPL31P44 AL928654.2 ENSG00000229626 NDC80 RNU6ATAC4P KRTAP4-5 SLC30A4 ENSG00000238008 DUSP8 SNORD92 GPR19 PIR ENSG00000277119 LINC02525 AL133457.1 MND1 AC078795.1 SLC25A33 NECTIN3
ZSWIM9 RN7SL460P GPR143 RN7SKP260 LINC02522 ENSG00000144455 LINC01987 HNRNPKP3 ENSG00000242771 ENSG00000270681 AC092138.1 ENSG00000260357 ASIC4 ENSG00000231001 ENSG00000220831 HMGN2P22 SHE ENSG00000233270 SNX27 ENSG00000249519 SF3A3 AC092954.2 AC106871.1 ENSG00000214289 ENSG00000255883
ZSCAN2 ENSG00000180221 ENSG00000181705 MSN ENSG00000225370 EXOC3L4 PTPRD AC026954.3 ENSG00000232768 STEAP2-AS1 DLG2 AC006450.1 SCN11A RPL30P5 AP001094.2 RNASEH1P2 ENSG00000248552 SCYL3 MIR5685 NBEAL2 AL442125.1 ENSG00000180610 PPIAP63 P2RX4 AC012368.2
AL354836.1 CALHM4 RSPH3 SENP6 AC012555.2 MIR8060 TSLIG2 MIR99AHG ENSG00000255838 PLOD1 AC136777.1 SETBP1 ASXL3 RASSF1 ENSG00000283431 ENSG00000244198 CATIP-AS1 AL022157.1 BRINP3 AL031056.1 UROC1 NME1-NME2 MT-TC AL133320.2 ENSG00000249287
SNX2P1 ZSCAN9 SPDEF ENSG00000244560 ENSG00000254027 TCF15 CASP2 L1TD1 ENSG00000214695 C19orf73 ENSG00000236025 HBP1 ENSG00000225400 AC006213.4 RPL23AP33 KLHL9 MS4A13 ASPNAT HSDL2 RLIMP1 AL392048.1 HSPE1P1 AC097173.2 RN7SL675P CDH19
ENSG00000264689 CEP164 AC007272.1 RNU6-43P NRARP AP006248.4 ZNF702P GUK1 LOC105373876 FOLR2 KRT18P7 MIR6133 ENSG00000227248 ENSG00000217783 PTPN21 AC073314.1 TMSB15B LSM2P1 MSL3P1 SPRR1A ENSG00000256098 ENSG00000253480 BORCS7 LOC124900366 LINC01145
CRIP3 EI24P1 RNASEH1 AC013248.1 HDAC11-AS1 AC013640.1 ENSG00000233405 ENSG00000250229 ENSG00000234001 RNU4-75P AL136982.7 ENSG00000277542 LINC00552 ENSG00000229266 ENSG00000261265 NPM1P48 ENSG00000267002 KANK2 ZMYND11 RN7SL187P ENSG00000199480 ELN SNORA67 ZBTB41 LOC124906685
FAM32A MIR3680-1 ENSG00000177770 ADRA2B RPL21P2 GADD45A SRC NRF1 WBP2NL CMARR ENSG00000259700 AL110504.1 AC010525.1 MRPL57P6 HMGN1P14 DDHD2 ENSG00000278342 KRT8P7 RNPS1 ENSG00000253785 RNU6-790P KRT16P4 PRKCZ-AS1 MRPL39 LINC00659
TRAJ11 SRRM2-AS1 AC005034.3 ENSG00000243276 RN7SKP218 AC007193.2 OR52S1P LOC105370169 RPL7P44 RPS23P3 RPL26P5 ENSG00000220748 SKAP2 AC091153.2 PEAK3 CD3G ENSG00000223586 ADIPOQ CYBC1 MIR6796 OCLN ENSG00000220125 RPS27P22 ENSG00000249514 SNAPC1
ZFP69 AC012557.1 PAH ENSG00000279256 RPS7P6 ENSG00000232504 ENSG00000258765 PLXND1 AL133342.1 RPL7AP24 GRM3 RPL7AP6 IKZF4 LUZP4P1 LOC124906143 NDUFB4P10 NXF1 AC007375.3 ENSG00000260239 NRDC TRAF3IP2-AS1 AC104985.2 SPATA31J1 ENSG00000213536 ADAM29
NEURL1B AC025031.4 ENSG00000244273 ENSG00000278324 CACNA1S ENSG00000217330 ERICH3 AC110285.5 ENSG00000277973 UBR3 COX16 TMBIM7P HTR1F AL162311.1 ENSG00000228548 PLA2G4C CLN5 B3GLCT LINC00869 AC087863.2 PABPC4-AS1 PATJ ENSG00000258077 KIF23-AS1 AC126177.2
ENSG00000280298 CSTP1 ENSG00000254755 ENSG00000274562 ENSG00000218676 TBC1D8 ENSG00000270192 IGLV11-55 ENSG00000261672 AC120498.2 IL12RB1 SF3A1 LOC105373220 RNASE9 RN7SL446P GABRA2 ENSG00000281620 FOXD1 RACK1P2 SNORA61 CD6 MIR4451 DSG2-AS1 FCHSD1 UTP14C
MED10 AC113194.1 RPUSD1 ENSG00000251604 RNU6-494P ARID3C AC090519.2 DBIL5P2 PKHD1L1 ENSG00000258467 AC068196.1 ENSG00000242242 AC009134.1 AL354893.2 LOC101927377 MINDY3 RPSAP74 RN7SL25P ACOT12 ENSG00000229666 ENSG00000271707 AC069287.3 ENSG00000279576 ENSG00000274551 LINC02715
ENSG00000215492 ENSG00000249761 ENSG00000225739 OR2Y1 PDE1A ENSG00000267800 MIR34AHG RASGRP2 AC020931.1 ERLIN2 USP12 CYP26C1 ENSG00000227607 KRTDAP LOC100288590 ENSG00000278413 ENSG00000243287 AC091736.1 LINC02194 LINC01359 LRPPRC SAA2-SAA4 ELAVL4-AS1 MTCO1P29 DYNC1LI2-DT
MIIP ENSG00000251730 RN7SL610P ENSG00000271353 ENSG00000269547 HLA-DPB2 LOC124901509 ACTMAP AL031118.1 ENSG00000281769 ENSG00000268938 GDPGP1 PRODH2 ENSG00000234425 OR51B2 TMX4 ENSG00000226595 LOC105377261 AC090229.1 NOL7 ENSG00000128692 ENSG00000279988 ENSG00000233008 VKORC1L1 ZNF267
ENSG00000253991 IGIP KDM4F RNU6-826P SLC3A1 NDUFAF2P1 RPL6P4 ENSG00000227014 AL031123.2 ENSG00000234832 ST3GAL2 PLAAT5 MTLN SLC7A3 ZNF875 SERPINC1 LINC01980 CCDC42 NCKAP5L AL355974.1 CAPRIN2 ENSG00000271232 ENSG00000253410 ENSG00000242094 DCD
ENSG00000261102 ENSG00000258773 OR2T7 AP000997.3 VPS51 LOC105371335 KRABD3 ENSG00000230788 AC087854.1 TRIM49D1 ENSG00000237920 DACH2 AP001437.1 CDC37 ENSG00000244213 TNNI2 MIR3143 COPA PLEKHD1 MTDHP3 LRRC4B AC021146.12 AC011516.1 PCDHGB2 BASP1
ENSG00000218300 KRT34 AC005736.2 CS ENSG00000257885 AF230666.1 ZCCHC13 NMRK1 CALN1 RAB6B ENSG00000268061 SLC51A LOC100419073 ENSG00000256222 ENSG00000249830 VPS9D1-AS1 Z98884.1 ENSG00000279935 BANCR ENSG00000226912 ENSG00000229092 ENSG00000271495 LY6E ENSG00000279460 DDA1
C17orf75 ZNF365 ENSG00000204709 BCL6 SDCCAG8 AC026740.1 PTPRU ENSG00000253695 ZFPM2 ENSG00000250330 TRPC6P5 ENSG00000213434 ENSG00000225392 PSMB8 RNF38 ENSG00000235316 ATP5PBP4 MANF ENSG00000267121 LOC124900495 STX18-IT1 ENSG00000266086 SLC6A13 MIR466 AC104116.1
IZUMO1R ENSG00000204183 AC068385.1 ENSG00000233021 KDM8 ABHD1 GOLGA6L26 CCDC159 ENSG00000258251 PLCB2 RPL7P6 MKLN1-AS ENSG00000239544 AC026803.1 GPX6 ENSG00000270275 IZUMO1 DGCR11 ENSG00000246203 RNU6-497P ENSG00000213904 RPL26P18 FNTA GATA4 ENSG00000229532
LCMT2 AKAP1-DT AC244453.2 LINC01022 TSPYL4 DAPP1 AC019193.3 ACTR2 AC090510.2 PRDM10-DT ENSG00000266296 PXT1 H2AC21 GFOD1 AL135905.1 JMJD1C TTLL7 SLC39A2 USP18 RNU6-1264P OR6J1 ENSG00000214549 ENSG00000235050 AL161782.1 ENSG00000262492
TMEM242 ENSG00000237065 RNU4-51P RNU6-363P KRTAP4-4 ENSG00000228209 AL132711.1 ENSG00000271437 ENSG00000226253 ENSG00000216523 ENSG00000223897 GCOM1 LOC101928014 RN7SL36P HNRNPMP1 RN7SKP135 AL390763.1 DNMBP ENSG00000279524 AC003986.1 ENSG00000240579 MCRIP2P2 AC100863.1 AC127024.6 TAS2R1
